Establishment of Protein Localization to Plasma Membrane (GO:0061951)
Homo sapiens, Enrichr library GO Biological Process 2026

Set type: genes annotated to a Gene Ontology biological process
Resource: http://www.geneontology.org/

Genes (43):
- GOLGA4 (golgin A4)
- GGA1 (golgi associated, gamma adaptin ear containing, ARF binding protein 1)
- PREPL (prolyl endopeptidase like)
- ANK3 (ankyrin 3)
- ATP6AP1 (ATPase H+ transporting accessory protein 1)
- GCC2 (GRIP and coiled-coil domain containing 2)
- MACF1 (microtubule actin crosslinking factor 1)
- NECTIN3 (nectin cell adhesion molecule 3)
- SNAP23 (synaptosome associated protein 23)
- GORASP1 (golgi reassembly stacking protein 1)
- GGA3 (golgi associated, gamma adaptin ear containing, ARF binding protein 3)
- RAB11FIP3 (RAB11 family interacting protein 3)
- RAB7A (RAB7A, member RAS oncogene family)
- GOLPH3L (golgi phosphoprotein 3 like)
- KRT18 (keratin 18)
- VPS35 (VPS35 retromer complex component)
- RAB31 (RAB31, member RAS oncogene family)
- RAB10 (RAB10, member RAS oncogene family)
- NSF (N-ethylmaleimide sensitive factor, vesicle fusing ATPase)
- SPTBN1 (spectrin beta, non-erythrocytic 1)
- BBS2 (Bardet-Biedl syndrome 2)
- BBS1 (Bardet-Biedl syndrome 1)
- AFDN (afadin, adherens junction formation factor)
- OPTN (optineurin)
- GOLGA7 (golgin A7)
- RILPL2 (Rab interacting lysosomal protein like 2)
- KIF13A (kinesin family member 13A)
- GGA2 (golgi associated, gamma adaptin ear containing, ARF binding protein 2)
- RDX (radixin)
- VAMP5 (vesicle associated membrane protein 5)
- GOLPH3 (golgi phosphoprotein 3)
- AMN (amnion associated transmembrane protein)
- ARFRP1 (ARF related protein 1)
- RAB11A (RAB11A, member RAS oncogene family)
- RAB34 (RAB34, member RAS oncogene family)
- PHAF1 (phagophore assembly factor 1)
- VAMP2 (vesicle associated membrane protein 2)
- GORASP2 (golgi reassembly stacking protein 2)
- TRARG1 (trafficking regulator of GLUT4 (SLC2A4) 1 (gene/pseudogene))
- BLZF1 (basic leucine zipper nuclear factor 1)
- RAB26 (RAB26, member RAS oncogene family)
- RILPL1 (Rab interacting lysosomal protein like 1)
- SYS1 (SYS1 golgi trafficking protein)
